Organism: Mus musculus
Source: Mouse Genome Informatics, Mammalian Phenotype annotations of single-gene genotypes

Genes whose perturbation gives this phenotype (3):
- F12 (coagulation factor XII (Hageman factor)): F12<tm1Fjc>/F12<tm1Fjc> PMID:16732380
- Vav2 (vav guanine nucleotide exchange factor 2): Vav2<tm1Tnr>/Vav2<tm1Tnr> PMID:17202406
- Vav3 (vav guanine nucleotide exchange factor 3): Vav3<tm1Xrb>/Vav3<tm1Xrb> PMID:16767097

Phenotype: abnormal bradykinin level
abnormal concentration of a potent, short-lived vasoactive peptide that causes arteriolar dilation and increased capillary permeability
Identifier: MP:0009812
Parent terms: is a abnormal intercellular signaling peptide or protein level
